LINC00958
Homo sapiens, Enrichr library lncHUB lncRNA Co-Expression

Set type: genes whose expression correlates most with the named gene across public RNA-seq samples
Resource: https://amp.pharm.mssm.edu/lnchub/

Genes (100):
TUBB6, COL7A1, BICD2, SLC2A1, IL20RB, S100A2, GPR87, GJB6, GJB2, KLC3, SFN, ANXA8, ULBP2, LAD1, KRT6A, PERP, FSCN1, RRAS2, DSC2, FZD6, DUSP7, KRT14, CLCA2, GJB3, PRRG4,
AJUBA, FAT2, PGAM1, PKP1, TM4SF19-DYNLT2B, KRT16, KRT5, PGLYRP3, FABP5, FGFBP1, TMEM154, TRIM29, HTR7, SACK1G, GNA15, SPRR1B, SERPINB5, PTGFRN, ANXA8L1, DSP, KRT6C, ITGA6, PPP1R13L, EFNB1, LAMB3,
COL17A1, CDH3, KCTD11, DSG3, IL1A, SACK1A, GLTP, HCAR2, IRF6, SACK1B, IPPK, CERS3, SLC10A6, DUSP11, NECTIN1, TUBA4A, TENM2, RASSF10, CFAP251, GSDMC, TMEM40, AHNAK2, CAPN1, STON2, BTBD10,
KRT17, MICALL1, DENND2C, SNAPC1, MEAK7, SOWAHC, ADGRF4, KRT75, BNC1, KRT6B, CLMB, PKP3, DSC3, HES2, RAET1L, PGAM4, SACK1C, GJB5, RHOD, NIPAL4, TP63, SOX15, KRT3, PARD6G, PPP4R1
